Organism: Caenorhabditis elegans
Source: Alliance of Genome Resources curated wild-type expression

Genes expressed here (1):
- ceh-13 (Homeobox protein ceh-13): (Nematoda Life Stage, in situ reporter) PMID:12812794

Structure: B_gamma
post-embryonic cell of pedigree B_gamma.
Identifier: WBbt:0007830
Parent terms: is a post-embryonic cell
